Organism: Homo sapiens
Source: Harmonizome dataset Sanger Dependency Map Cancer Cell Line Proteomics
Set type: cell line
Association: gene-cell line associations by differential expression of genes across cell lines
Measurement: protein expression by mass spectrometry

Higher abundance (99):
ALDH7A1, APOE, APPL1, ARFRP1, ARK2N, ARSA, B3GAT3, BAZ2A, BCKDHB, C15orf40, CABP7, CADM2, CAPS, CCNK, CD276, CDC26, CLN5, CNN3, CNTNAP1, COL11A1, CRH, CRTAP, CXADR, CYP24A1, DAB2,
DNASE1L1, DNASE2, DSTN, EDEM3, EML4, EXOC8, FBXO2, FKBP10, FNDC3A, GBE1, GNAS, GNB4, GNG2, GPX7, GSN, HEXA, HEXB, HPYR1, HSPA5, IRAK2, IRF2BPL, ISYNA1, KIF13B, LIMCH1, LIPA,
LXN, MALT1, MGP, MSL3B, MYOZ2, NAGA, NAGLU, NEBL, NPC2, NUMB, NUMBL, P3H1, P3H3, P4HA1, PC, PCDH1, PDIA5, PDIA6, PEG3, PLAA, PLBD2, PLOD1, PPIB, PRCP, PRDX4,
PRKG1, PSME2, PTK7, PYGB, ROBO1, RPAP1, RPS6KA3, RSU1, SCARB1, SH3KBP1, SIL1, SKP1, SLC29A2, SORBS2, SUGT1, TATDN1, TOM1L2, TP53BP1, TTC28, TUBB2A, UBLCP1, UBQLN2, VCL, ZBTB18

Lower abundance (98):
- AAAS (aladin WD repeat nucleoporin)
- ACE (angiotensin I converting enzyme)
- ACO1 (aconitase 1)
- ARFIP2 (ARF interacting protein 2)
- ATG9A (autophagy related 9A)
- ATP1A2 (ATPase Na+/K+ transporting subunit alpha 2)
- ATPAF2 (ATP synthase mitochondrial F1 complex assembly factor 2)
- B4GALT7 (beta-1,4-galactosyltransferase 7)
- BCL7B (BAF chromatin remodeling complex subunit BCL7B)
- BIRC6 (baculoviral IAP repeat containing 6)
- BRI3 (brain protein I3)
- BST2 (bone marrow stromal cell antigen 2)
- BTN3A3 (butyrophilin subfamily 3 member A3)
- CEP170B (centrosomal protein 170B)
- CIROZ (ciliated left-right organizer protein containing ZP-N domains)
- CMSS1 (cms1 ribosomal small subunit homolog)
- CPSF4 (cleavage and polyadenylation specific factor 4)
- CTNNA2 (catenin alpha 2)
- CTNNB1 (catenin beta 1)
- CWC22 (CWC22 spliceosome associated protein)
- DDX10 (DEAD-box helicase 10)
- DHX33 (DEAH-box helicase 33)
- DLGAP4 (DLG associated protein 4)
- DNM1 (dynamin 1)
- DOCK6 (dedicator of cytokinesis 6)
- DPAGT1 (dolichyl-phosphate N-acetylglucosaminephosphotransferase 1)
- DYNLL2 (dynein light chain LC8-type 2)
- EHHADH (enoyl-CoA hydratase and 3-hydroxyacyl CoA dehydrogenase)
- ESRRB (estrogen related receptor beta)
- ESYT2 (extended synaptotagmin 2)
- FBXO7 (F-box protein 7)
- FGF1 (fibroblast growth factor 1)
- GMEB1 (glucocorticoid modulatory element binding protein 1)
- GNG5 (G protein subunit gamma 5)
- GPR107 (G protein-coupled receptor 107)
- HAUS1 (HAUS augmin like complex subunit 1)
- HDAC4 (histone deacetylase 4)
- HTATSF1 (HIV-1 Tat specific factor 1)
- HTRA2 (HtrA serine peptidase 2)
- INTS7 (integrator complex subunit 7)
- KNSTRN (kinetochore localized astrin (SPAG5) binding protein)
- KRI1 (KRI1 homolog)
- MARK2 (microtubule affinity regulating kinase 2)
- MASTL (microtubule associated serine/threonine kinase like)
- MCAT (malonyl-CoA-acyl carrier protein transacylase)
- MDC1 (mediator of DNA damage checkpoint 1)
- MIX23 (mitochondrial matrix import factor 23)
- MRPL10 (mitochondrial ribosomal protein L10)
- MTCL3 (MTCL family member 3)
- MTMR14 (myotubularin related protein 14)
- MXRA8 (matrix remodeling associated 8)
- MYO18A (myosin XVIIIA)
- MZT2B (mitotic spindle organizing protein 2B)
- NCK2 (NCK adaptor protein 2)
- NDUFB6 (NADH:ubiquinone oxidoreductase subunit B6)
- NFKB2 (nuclear factor kappa B subunit 2)
- NOP9 (NOP9 nucleolar protein)
- NUDT4 (nudix hydrolase 4)
- PHC2 (polyhomeotic homolog 2)
- PHKA2 (phosphorylase kinase regulatory subunit alpha 2)
- PMM1 (phosphomannomutase 1)
- POLR1A (RNA polymerase I subunit A)
- POLRMT (RNA polymerase mitochondrial)
- PPIL1 (peptidylprolyl isomerase like 1)
- PPM1B (protein phosphatase, Mg2+/Mn2+ dependent 1B)
- PRR14 (proline rich 14)
- REEP2 (receptor accessory protein 2)
- RFC1 (replication factor C subunit 1)
- RFX1 (regulatory factor X1)
- RMND1 (required for meiotic nuclear division 1 homolog)
- RTN3 (reticulon 3)
- RTN4IP1 (reticulon 4 interacting protein 1)
- SCUBE1 (signal peptide, CUB domain and EGF like domain containing 1)
- SKAP2 (src kinase associated phosphoprotein 2)
- SLC25A46 (solute carrier family 25 member 46)
- SLC6A16 (solute carrier family 6 member 16)
- SLC7A1 (solute carrier family 7 member 1)
- SMIM20 (small integral membrane protein 20)
- SMS (spermine synthase)
- SP110 (SP110 nuclear body protein)
- SPECC1 (sperm antigen with calponin homology and coiled-coil domains 1)
- SPRYD7 (SPRY domain containing 7)
- SPTLC2 (serine palmitoyltransferase long chain base subunit 2)
- STK3 (serine/threonine kinase 3)
- STK4 (serine/threonine kinase 4)
- STX2 (syntaxin 2)
- SZRD1 (SUZ RNA binding domain containing 1)
- TAGLN2 (transgelin 2)
- TCF12 (transcription factor 12)
- TELO2 (telomere maintenance 2)
- TEX14 (testis expressed 14, intercellular bridge forming factor)
- THOC7 (THO complex subunit 7)
- TRADD (TNFRSF1A associated via death domain)
- TRAM1 (translocation associated membrane protein 1)
- TRMT6 (tRNA methyltransferase 6 non-catalytic subunit)
- UBL4A (ubiquitin like 4A)
- WRN (WRN RecQ like helicase)
- ZNF608 (zinc finger protein 608)

Gene list: A204
Link: https://cellmodelpassports.sanger.ac.uk/passports/SIDM00798
